Typhus
Homo sapiens, Enrichr library Rare Diseases AutoRIF ARCHS4 Predictions

Set type: genes associated with a disease
Resource: https://amp.pharm.mssm.edu/geneshot/

Genes (200):
ABCD1 ACSL1 ADA2 ADAM8 ADGRE2 ADORA2A AMPD3 ANXA11 AOAH AP5B1 APOBR AQP9 ARAP1 ARHGAP27 ARHGEF11 ARHGEF2 ARPC1B ARRB2 BCL3 C1QA C1QC C3AR1 C5AR1 CAPG CAPZB
CASP5 CCR1 CCR5 CCRL2 CD14 CD274 CD4 CD68 CEBPB CHMP4B CHST11 CHST15 CREG1 CSF1R CSF2RB CTDSP1 CTSA CTSB CTSD CTSH CTSS CTSZ CXCL16 CYBA CYBB
CYTH1 CYTH4 DHX58 EFHD2 EHBP1L1 EHD1 ELF4 ELL EMILIN2 FCER1G FCGRT FERMT3 FGR FLVCR2 FMNL1 FTL FURIN GAA GAK GBP2 GMIP GNAI2 GPR84 GPSM3 GRAMD1A
GRINA GRN HCK HCLS1 HK3 HLA-A HLA-B HLA-E ICAM1 IFI30 IFNGR2 IL10RA IL13RA1 IRF5 ISY1-RAB43 ITGAM ITGAX KCNQ1 LAMP1 LAP3 LAPTM5 LCP1 LCP2 LGALS9 LILRB1
LILRB2 LILRB3 LILRB4 LITAF LRP10 LYN MAN2B1 MAP2K3 MAPKAPK2 MGAT1 MMP19 MOB3C MPEG1 MSC MVP MYO9B NADK NCF2 NFKB1 NFKB2 NFKBIE NINJ1 NOD2 NPL NUCB1
OGFR OSCAR PARP10 PARP12 PFKFB3 PIK3AP1 PIK3R5 PILRA PIM3 PLAUR PLCB2 PLEKHM2 PLEKHO1 PLEKHO2 PNPLA6 PPM1M PPP1R18 PRKCD PSAP PTAFR RAB35 RAB5C RAPGEF1 RELB RHOG
RIN3 RNF19B RPS6KA1 RXRA SBNO2 SECTM1 SH3BP1 SIGLEC1 SIGLEC9 SIRPA SLAMF7 SLC15A3 SLC2A6 SLC43A2 SPHK1 SPI1 SQOR SRC STAT6 STK40 STX11 STXBP2 TAP1 TBXAS1 TCIRG1
TGFB1 TGOLN2 THEMIS2 TICAM1 TLN1 TLR2 TLR8 TMBIM1 TMEM127 TNFAIP2 TNFRSF14 TNFRSF1A TNFRSF1B TNFSF13 TNIP1 TOM1 TPP1 TRAF1 TRIM25 TYMP TYROBP UNC93B1 VASP WAS ZC3H12A
